Organism: Homo sapiens
Source: miEAA, GO Annotations indirect mature

microRNAs (129):
hsa-miR-5001-5p, hsa-miR-130b-5p, hsa-miR-4790-3p, hsa-miR-548ab, hsa-miR-1293, hsa-miR-5787, hsa-miR-6793-3p, hsa-miR-548aa, hsa-miR-363-5p, hsa-miR-6785-5p, hsa-miR-548o-5p, hsa-miR-218-5p, hsa-miR-548h-3p, hsa-miR-548ar-5p, hsa-miR-6748-5p, hsa-miR-6870-3p, hsa-miR-7109-5p, hsa-miR-548ak, hsa-miR-3135b, hsa-miR-362-3p, hsa-miR-92a-3p, hsa-miR-524-5p, hsa-miR-548d-3p, hsa-miR-548c-5p, hsa-miR-186-5p,
hsa-miR-4649-3p, hsa-miR-548y, hsa-miR-4270, hsa-miR-3973, hsa-miR-4659b-3p, hsa-miR-4721, hsa-miR-185-5p, hsa-miR-8085, hsa-miR-183-5p, hsa-miR-122-5p, hsa-miR-6756-5p, hsa-miR-4447, hsa-miR-1225-3p, hsa-miR-194-3p, hsa-miR-548z, hsa-miR-4441, hsa-miR-548w, hsa-miR-4659a-3p, hsa-miR-548j-5p, hsa-miR-211-3p, hsa-miR-155-5p, hsa-miR-548au-5p, hsa-miR-548ae-5p, hsa-miR-4486, hsa-miR-6887-5p,
hsa-miR-4472, hsa-miR-4505, hsa-miR-4756-5p, hsa-miR-139-3p, hsa-miR-6883-5p, hsa-miR-4446-3p, hsa-miR-6754-5p, hsa-miR-6731-5p, hsa-miR-5192, hsa-miR-548bb-5p, hsa-miR-4492, hsa-miR-6880-5p, hsa-miR-548bb-3p, hsa-miR-762, hsa-miR-4498, hsa-miR-6760-5p, hsa-miR-942-5p, hsa-miR-6875-3p, hsa-miR-3200-3p, hsa-miR-4784, hsa-miR-7847-3p, hsa-miR-548a-5p, hsa-miR-4728-5p, hsa-miR-149-3p, hsa-miR-23a-3p,
hsa-miR-124-3p, hsa-miR-7-5p, hsa-miR-615-3p, hsa-miR-26b-5p, hsa-miR-6134, hsa-miR-559, hsa-miR-7113-5p, hsa-miR-489-3p, hsa-miR-548i, hsa-miR-548b-5p, hsa-miR-6795-5p, hsa-miR-1321, hsa-miR-4693-3p, hsa-miR-4644, hsa-miR-210-3p, hsa-miR-548ap-3p, hsa-miR-548d-5p, hsa-miR-328-5p, hsa-miR-421, hsa-miR-6885-5p, hsa-miR-16-5p, hsa-miR-548ap-5p, hsa-miR-6766-5p, hsa-miR-1-3p, hsa-miR-4739,
hsa-miR-4525, hsa-miR-92a-2-5p, hsa-miR-3178, hsa-miR-548am-5p, hsa-miR-6729-3p, hsa-miR-330-3p, hsa-miR-7156-3p, hsa-miR-4306, hsa-miR-548ay-5p, hsa-miR-181a-5p, hsa-miR-320a-3p, hsa-miR-5010-5p, hsa-miR-4483, hsa-miR-1228-5p, hsa-miR-4524a-3p, hsa-miR-6745, hsa-miR-193b-3p, hsa-miR-548h-5p, hsa-miR-6826-5p, hsa-miR-3689d, hsa-miR-548ad-5p, hsa-miR-3150b-3p, hsa-miR-375-3p, hsa-miR-548aq-5p, hsa-miR-6851-5p,
hsa-miR-548ac, hsa-miR-548t-3p, hsa-miR-520d-5p, hsa-miR-548as-5p

microRNA set: regulation of type I interferon-mediated signaling pathway (GO:0060338)
